# phosphatidylinositol phosphate biosynthetic process

Organism: Nakaseomyces glabratus CBS 138
Source: Gene Ontology annotations
Aspect: biological process
Evidence codes: IEA electronic annotation

The chemical reactions and pathways resulting in the formation of phosphatidylinositol phosphate.

Genes annotated directly (2):
- CAGL0H01089g: acts upstream of or within, IEA
- CAGL0J00319g: acts upstream of or within, IEA

Further genes annotated to more specific terms (1):
VPS34

Identifier: GO:0046854
Synonyms: phosphatidylinositol phosphate biosynthesis; PIP biosynthesis; PtdInsP biosynthesis
Parent terms: is a glycerophospholipid biosynthetic process
Child terms with annotated genes: phosphatidylinositol-3-phosphate biosynthetic process (1)
